Organism: Homo sapiens
Source: Harmonizome dataset GAD Gene-Disease Associations
Set type: disease
Association: gene-disease associations curated from genetic association studies
Measurement: genetic association by data aggregation from genome-wide association and other genetic association studies

Genes (26):
XRCC1, GSTM1, NAT1, OGG1, XRCC5, EPHX1, CYP2E1, NQO1, XPC, HPRT1, XRCC4, GSTP1, RAD51, ERCC1, CYBA, ERCC2, CYP1A1, ERCC5, NAT2, MAOA, ALAD, MGMT, CYP21A1P, XRCC3, XPA,
GSTT1

Gene set: cytogenetic studies
disease cluster belonging to disease group other (Genetic Association Database)
